# Abnormal lymphatic vessel morphology

Organism: Homo sapiens
Source: Human Phenotype Ontology gene annotations

A structural anomaly of the vessel that contains or conveys lymph fluid.

Genes with this phenotype in their diseases (3):
- PIK3CA (phosphatidylinositol-4,5-bisphosphate 3-kinase catalytic subunit alpha): CLOVES syndrome (ORPHA:140944, frequent)
- GJC2 (gap junction protein gamma 2): GJC2-related late-onset primary lymphedema (ORPHA:568051, frequent)
- RASA1 (RAS p21 protein activator 1): Parkes Weber syndrome (ORPHA:90307, occasional)

Further genes annotated to more specific terms (15):
CD55 CELSR1 IFNG RNF31 CCBE1 FAT4 TSC2 HRAS ADAMTS3 SOX18 FOXF1 MPI TSC1 FLT4 PIEZO1

Identifier: HP:0100766
Synonyms: Abnormality of the lymphatic vessels
Parent terms: is a Abnormal vascular morphology; is a Abnormality of the lymphatic system
Child terms with annotated genes: Hypoplasia of lymphatic vessels (3); Lymphatic vessel neoplasm (3); Lymphangiectasis (10); Tortuous lymphatic vessels (1)
